microRNA set: basophil chemotaxis (GO:0002575)
Species: Mus musculus
Database: miEAA, GO Annotations indirect mature

microRNAs (20):
- mmu-miR-17-3p
- mmu-miR-29b-3p
- mmu-miR-150-5p
- mmu-miR-362-3p
- mmu-miR-499-5p
- mmu-miR-93-5p
- mmu-miR-106a-5p
- mmu-miR-20b-5p
- mmu-miR-126a-3p
- mmu-miR-146a-5p
- mmu-miR-340-5p
- mmu-miR-16-5p
- mmu-miR-329-3p
- mmu-miR-466i-3p
- mmu-miR-20a-5p
- mmu-miR-466f-3p
- mmu-miR-15a-5p
- mmu-miR-539-3p
- mmu-miR-381-3p
- mmu-miR-17-5p
